Organism: Homo sapiens
Source: ChEA3 tissue library, muscle
Content: genes co-expressed with the factor in samples of this tissue

Co-expressed genes (300):
PHB2 COX7C SNHG33 BOLA1 EIF4A2 CTC1 CDPF1 NDUFS7 MRPL55 NOP56 CCDC134 RPL21 FASTKD4 GBP1P1 AC008686.1 RP11-43P5.1 RBMX NOP58 CSKMT TMEM107 H4C5 HES7 H2BC6 H2AC12 ZNF75A
SCAND3 TMC5 RANBP1 RP11-342F17.1 GNL3 RP1-169K13.3 POP4 RP11-701H24.9 RFESD WRAP53 ATRIP GCM1 NPM1P14 PDGFA CYB5D2 PMS2P2 ZNF691 DKC1 C19orf44 AD000671.6 AC003002.4 AL358852.1 H4C16 DBP SLU7
SFTPA1 H4C8 ZNF628 CDC5L C12orf57 WBP1 ELMO3 HOXA10-HOXA9 RBM14-RBM4 PCNX2 DNAJC17 PMS2P7 SNAP47 UBAP2 LNP1 RP5-874C20.8 H3C6 H4C9 TRO DNAJB5P1 H2BP2 SUGP1 TAF1D AC003002.6 ZNRD2
RABGGTB PIH1D1 SNHG32 MEPCE ZBTB17 C2CD4B H2BC8 RP11-1K3.1 ZIC4 AHSP H2BC15 CTD-2554C21.1 CTD-3105H18.16 CYP2D7 PCMTD1P7 GYPB P2RY12 HPGDS NEK8 VN2R19P TRGV10 OR7E148P H2BC18 SCUBE2 RETN
EMX2 RP5-1132H15.3 CCAR1 RP11-511I11.1 RP1-261G23.4 LONRF2P2 MAGED4 PRSS57 AC010522.1 RP11-589N15.1 ABCB5 RP11-347H15.2 RP11-342F17.2 MARK3P3 AC006427.2 TMCC1P1 TMEM187 IP6K2 VSIG8 BLTP3A EXOC5P1 GSTA9P TUBA5P CARS2 C19orf81
CTD-2213F21.1 CR1L MSGN1 ZSCAN23 HPCA MRPS28 AC104389.1 MAGIX RP11-259P6.3 QRICH1 UQCC4 H4C11 PSMB10 F9 ZBED8L SDR16C5 SMG8 KLHL35 RP11-318A15.7 CAPSL H3C10 H2BC7 RP11-475E11.9 HBZ ABCF3
C8orf44-SGK3 FDXACB1 RTL1 ZNF696 SLC25A48 ZBED8 H2BC21 H2AC17 CHST8 XXBAC-BPG248L24.12 RP5-875O13.7 KLLN TTC33 FRMPD2B PPM1N CTD-2349B8.1 SCGN ING4 RPL23A SEPTIN7P3 NCF1B NOSIP RP11-724O16.1 PSMD4 TEFM
RPS3P7 POU3F1 SEPTIN7P9 GPATCH3 EPHX3 BCDIN3D HES1 GPR35 TMUB2 STEEP1 H2AC6 CCNL1 MRPL23 H2BC5 GPR85 CCDC142 P2RY13 H2AC25 GRM3 METTL14 CELF5 RP11-490K7.4 RP11-567M21.3 CLDND2 H3C13
TSSC4 RP11-729L2.2 PRPF3 H1-12P CCNB3 MRPL9 PROCA1 MRPL27 CPA5 COMMD9 TRMT10A RP1-34B20.21 RP11-54D18.2 THAP7 DNAI7 ANKRD34A AKAP3 PSMC3 DNASE1L2 ELP3 ADGRE3 RETREG3 DDX39B MTERF2 ARHGAP11B
PPP1R16B SETP5 AC018755.18 SMIM21 MRPL2 UBTFL11 C9 RAB4B-EGLN2 SH3BP5L PYM1 BCS1L RP11-93O17.2 DLX6 UBXN1 SIAE THAP12P7 H2AC19 MRPS12 TEX22 CYP2C8 FRMD7 COMMD3-BMI1 CD80 METTL13 BABAM1
PCGF1 EIF3G TRIM45 CCR10 CACYBPP2 NSUN5 PEX2 HMGN1P14 ELP5 TRAF2 MAB21L1 SLC16A14 H2BC12L AFG2B GPR156 MRPS18A CCDC28A-AS1 METTL25B UST TAF6L NIFKP4 B9D1 RPL18A FCGR2A H4C15
CCDC89 IL23A NUDT4B NUDT4P2 CATIP RP11-864I4.1 TMEM101 MFSD8 NUDT12 SEMA4A NMRK1 ELP6 DCUN1D3 ZNF317 SMIM11B PQBP1 FOXD4L1 VRK3 DHX38 ELAVL3 ZMAT5 ZNF2 MIX23 MED20 SCUBE1

Transcription factor: USF1 (upstream transcription factor 1)
